Set: absent chorion
Species: Mus musculus (genes given as human orthologs)
Database: Harmonizome dataset MPO Gene-Phenotype Associations
Description: absence of the outermost extraembryonic membrane (Mammalian Phenotype Ontology, MP_0009593)
Link: http://www.informatics.jax.org/searches/Phat.cgi?id=MP:0009593
Set type: phenotype
Association: gene-phenotype associations from phenotyping studies of knockout mice
Measurement: association by various assays depending on phenotype

Genes (14):
ACVR1, BPTF, CUBN, DAB2, ELF5, ESRRB, GNPNAT1, HNF4A, HSD17B12, HSP90B1, LIN9, SMAD2, SNAI1, WNT3
